# primary pulmonary hypertension 5

Organism: Rattus norvegicus
Source: Rat Genome Database disease ontology annotations
Evidence codes: ISO sequence orthology

Genes annotated directly (1):
- Atp13a3 (ATPase 13A3): ISO from OMIM; ISO from ClinVar PMID:25741868

Identifier: DOID:9007822
Synonyms: ATP13A3-RELATED CONDITION; PPH5; Primary Pulmonary Hypertension, 5; Primary Pulmonary Hypertension 5, Autosomal Recessive; PULMONARY HYPERTENSION, PRIMARY, AUTOSOMAL RECESSIVE
Parent terms: is a primary pulmonary hypertension
